# ZNF451 (zinc finger protein 451)

Organism: Homo sapiens
Source: ChEA3 tissue library, innate immunity
Content: genes co-expressed with the factor in samples of this tissue

Co-expressed genes (300):
CEP57, STARD9, PHIP, AGO3, BRWD1, GARRE1, ZBTB20, UNC79, TBL1XR1, PDS5B, RO60, ANKRD36, NHLRC2, CEP44, SETD2, ANGEL2, RBAK, SCAPER, ARID1B, AKAP9, LINC02210, MIGA1, THOC2, TASOR, PHF3,
MBD5, TTBK2, TAF1, ZNF91, PDCD4, RFX7, GARNL3, TAF9B, ZNF148, PHC3, POLR2M, KIAA1143, MIB1, ZC3H6, TNRC6B, CWF19L2, ZBTB44, ZNF286A, PLCE1, RLIM, SH3YL1, DLGAP1, TTBK1, KMT2A, ZNF292,
ZNF638, NKTR, EPB41L5, UBN2, HERC1, BBX, DDX6, PRKAR1A, ZNF644, BLTP1, ZNF470, CHD6, ANKRD36C, ATF2, THUMPD1, CEP97, MBTD1, SLMAP, ALG10B, CCP110, LRIG2, E2F5, HELZ, SLC25A36, ZMYM2,
ZNF714, PNISR, CROCCP3, FBN3, BDP1, CEP68, SLC26A7, ZMYM4, CLASP1, VPS13D, OTUD3, C12orf76, FLRT1, ZNF250, BRD10, ZNF253, MYO9A, PABPC4L, MAN1A2, USP54, MKLN1, ZNF558, ZFP14, UGGT2, HACE1,
GPALPP1, DYRK1A, FER, USP34, DPY19L3, RNF180, CPSF6, BEND6, ZNF445, KAT6A, ZNF280D, TTC17, LRRC37BP1, MAP3K9, YTHDC2, RFC1, GPR137C, PCMTD2, ARPP21, SREK1, UBR5, PCMTD1, NF1, RPRD1A, CDK13,
SMC5, RBMX, ZNF529, CNTN5, DPY19L4, TCF12, HERC2P9, FBXO3, ETNK2, FUT9, CCDC14, ATL2, CTPS2, TMEM106B, ZNF510, PEX1, MINDY2, NSD3, TNRC6A, SCAI, WDR27, FTO, ALG11, SLC17A8, CAPN7,
RSBN1, DMTF1, GOLGB1, TPR, CDC7, HBS1L, GPSM2, ZKSCAN1, ZNF518A, CSNK1G3, CCDC160, EIF4B, RBM33, CACNA2D2, WDR17, TMEM179, RBBP4, VPS13A, GAN, CPLANE1, TAOK1, EFCAB7, KIF27, NBAS, ALMS1,
ERCC6L2, ATP8A1, UBE3A, DNM1P46, ZNF254, ASH1L, HERC2, ANKRD26, RIMS1, BOD1L1, LIN7C, HAUS6, ZBTB37, PHF20L1, TUT4, ANKRD12, ATRX, NRXN3, SLC12A2, SENP6, ELOVL5, KAT6B, APPBP2, ZNF37BP, HAPSTR1,
RIC3, ZNF345, CCDC66, FAM110C, UBXN7, C17orf75, AMER2, RP11-632K20.7, ZRANB1, GNPDA2, GLRA2, NONO, MTR, PCDHB16, GPATCH11, KMT2C, NAPG, AVL9, VMA21, RSPRY1, SV2C, ROCK2, ZYG11B, LRRC58, FRYL,
SET, CSPG4P12, BEND4, JRKL, RUFY2, COPS2, MEIS1, BAZ2B, ARID4B, ARIH1, SRSF10, CSDE1, EFHC1, PCNX4, NXPE3, STRBP, PUS7L, ZNF610, TNKS, ZNF501, NKAPD1, KIF5B, EIF4A2, AFF2, KLHL24,
PCDHA4, ZC3H14, SNRK, SUDS3, ZNF471, CCDC30, MYCBP2, MARCHF6, TLL1, CBFA2T2, ZFP30, PM20D2, KATNAL1, HNRNPH1, SCRN3, ZNF770, CHD9, KDM5B, ZNF264, ARHGAP5, POU2F1, PIAS2, PAWR, INTU, CHRM3,
KIDINS220, ANKRD34C, KANSL1, USP48, CCDC90B, RBM26, TUBE1, ATF7IP, HP1BP3, STXBP5L, PCSK2, SPAST, DIPK2A, CDKN1B, STAG2, DGCR5, SIKE1, LCLAT1, WWC3, ELF2, LATS1, RNMT, TOP2B, CSNK2A1, ARHGAP12
